Organism: Homo sapiens
Source: Probes & Drugs

Targets (7):
- ADRA1A (adrenoceptor alpha 1A): biochemical pActivity 5.84
- DRD4 (dopamine receptor D4): cellular pActivity 8.0
- HTR1A (5-hydroxytryptamine receptor 1A): biochemical pActivity 6.51
- DRD2 (dopamine receptor D2): biochemical pActivity 8.81; cellular pActivity 8.37
- ADRA1D (adrenoceptor alpha 1D): biochemical pActivity 5.84
- DRD3 (dopamine receptor D3): cellular pActivity 8.55
- ADRA1B (adrenoceptor alpha 1B): biochemical pActivity 5.84

Compound: PD181627
